Transcription factor: ZNF384 (zinc finger protein 384)
Species: Homo sapiens
Database: ChEA3, ARCHS4 co-expression library
Content: the 300 genes whose expression follows the factor's most closely across public RNA-seq samples

Co-expressed genes (300):
HNRNPUL1, PRRC2A, SF1, U2AF2, PBX2, FBRS, SRRM2, PPP6R1, POM121, SF3A1, CPSF7, ATXN2L, ACIN1, SF3A2, HCFC1, SRCAP, PRR12, BAG6, CIC, DCAF15, LENG8, ERF, PCNX3, RAVER1, PRKCSH,
CHERP, RAB35, UPF1, ATN1, HNRNPL, INPPL1, KDM5C, KMT2D, KMT2B, SZRD1, FUS, PRPF8, UBTF, SYMPK, ZNF865, ARHGDIA, SRRT, ILF3, TMEM259, RNF44, ZMIZ2, NACC1, ATXN7L3, GRK2, CTDNEP1,
CLASRP, SNRNP70, ZNF598, CNOT3, SUPT6H, PRPF19, CSNK1G2, PTPN23, MARK2, DNM2, SART1, PPP1R9B, MAZ, ANKRD52, ELF4, GANAB, ANAPC2, NCOR2, INTS1, CRTC2, SETD1A, GSK3A, GATAD2A, BCL9L, MTA2,
FBRSL1, CCAR2, XAB2, CSK, SCAF1, TRIM28, PKN1, TAF15, SEPTIN9, SMG5, REXO1, PACS1, MOGS, MLLT6, CPSF1, SEC16A, SREBF2, GIGYF1, MINK1, MTA1, DAZAP1, ISY1-RAB43, TRAF7, BTBD2, NDOR1,
CAPN15, CARM1, ZBTB7B, WDTC1, USP19, CIZ1, STRN4, PLCG1, TAOK2, DVL3, KDM2A, MBD6, GNB2, STAT6, ZDHHC8, NUP210, CHD3, LDB1, SMCR8, INCENP, SMG7, DENND4B, SP1, TCF3, RAB5C,
EEF2, ARHGEF2, LASP1, SBNO2, RPL23AP42, ARHGEF1, HDAC7, MEF2D, EHBP1L1, HNRNPUL2-BSCL2, NEURL4, NOP9, INO80E, MYO9B, RAPGEF1, POM121C, UBA1, PATL1, MED15, MED25, GNAI2, HIRA, POLR2A, TYK2, GLYR1,
GCN1, USP5, SNRNP200, NCAPD2, BAZ2A, CLUH, LRRC59, RPL28, SH3BP1, EML3, EIF4G1, TGFB1, GRK6, HNRNPUL2, HDGF, NBEAL2, AKT1S1, APH1A, TRRAP, PCBP1, NELFB, PXN, KLF13, ARFGAP1, REPIN1,
MED12, FOXM1, SBF1, PRRC2B, TFE3, SH3BP5L, UBAP2L, MSN, LARP1, LMNB1, MLLT1, ZNF512B, ZDHHC5, PRKACA, SCRIB, GGA3, WIZ, FMNL1, XPO6, GIT1, KLF16, PPP1R18, ATP13A1, ABHD17A, FBXL19,
SF3B2, PSMD3, SKI, ARAP1, UBE2M, LMNB2, CCDC97, TKT, JADE2, AKT1, CSNK1D, MYBBP1A, OGFR, TRIM25, MEN1, CARMIL2, SETD1B, ZYX, PNPLA6, PITPNM1, RAI1, RNF40, DDX11, MAML1, RCC2,
PIEZO1, PES1, SSRP1, PCBP2, DHX38, FAM120A, TLE5, ELOCP4, IGHD1-1, IGHD1-14, IGHD1-20, IGHD1-26, IGHD1-7, IGHD1OR15-1A, IGHD1OR15-1B, IGHD2-21, IGHD4-11, IGHD4-17, IGHD4-23, IGHD4-4, IGHD4OR15-4A, IGHD4OR15-4B, IGHD5-12, IGHD5-18, IGHD5-24,
IGHD5-5, IGHD5OR15-5A, IGHD5OR15-5B, IGHD6-13, IGHD6-19, IGHD6-25, IGHD6-6, IGHD7-27, IGHVIII-22-2, TRBD1, TRDD1, TRDD2, TRDD3, NMTRS-TGA3-1, TRIM60P10Y, GNB1, CAD, IGHD3OR15-3A, IGHD3OR15-3B, TSPY21P, PHRF1, KRTAP5-14P, SUN2, DOT1L, ELOCP13,
UBALD1, VARS1, CAPNS1, PRR14, YWHAEP2, BAX, HUWE1, SYNGAP1, TNRC18, IRF2BP1, SF3B4, DDX39B, ZSWIM8, MTND3P3, TATDN2, BRD2, MDC1, TSPY16P, WDR82, SMARCD1, GRINA, GMIP, MYH9, CLCN7, BLTP2
